Gene set: htra2
Organism: Homo sapiens
Source: Harmonizome dataset GeneRIF Biological Term Annotations
Set type: biological term
Association: gene-biological term associations from literature-supported statements describing functions of genes
Measurement: association by literature curation
HtrA serine peptidase 2. This gene encodes a serine protease. The protein has been localized in the endoplasmic reticulum and interacts with an alternatively spliced form of mitogen-activated protein kinase 14. The protein has also been localized to the mitochondria with release to the cytosol following apoptotic stimulus. The protein is thought to induce apoptosis by binding the apoptosis inhibitory protein baculoviral IAP repeat-containing 4. Nuclear localization of this protein has also been observed. Alternate splicing of this gene results in two transcript variants encoding different isoforms. Additional transcript variants have been described, but their full-length sequences have not been determined. [provided by RefSeq, Jul 2008] (NCBI Entrez Gene Database, 27429)

Genes (18):
- APP (amyloid beta precursor protein)
- BAX (BCL2 associated X, apoptosis regulator)
- CD47 (CD47 molecule)
- CDK5 (cyclin dependent kinase 5)
- DIABLO (diablo IAP-binding mitochondrial protein)
- ESR1 (estrogen receptor 1)
- GIGYF2 (GRB10 interacting GYF protein 2)
- HTRA1 (HtrA serine peptidase 1)
- HTRA2 (HtrA serine peptidase 2)
- HTRA3 (HtrA serine peptidase 3)
- LRRK2 (leucine rich repeat kinase 2)
- NRF1 (nuclear respiratory factor 1)
- SEPTIN4 (septin 4)
- SNCA (synuclein alpha)
- TP73 (tumor protein p73)
- UCHL1 (ubiquitin C-terminal hydrolase L1)
- WT1 (WT1 transcription factor)
- XAF1 (XIAP associated factor 1)
